Gene set: TG(20:4(5Z,8Z,11Z,14Z)/22:6(4Z,7Z,10Z,13Z,16Z,19Z)/22:6(4Z,7Z,10Z,13Z,16Z,19Z))
Species: Homo sapiens
Database: Harmonizome dataset HMDB Metabolites of Enzymes
Link: http://www.hmdb.ca/metabolites/HMDB54329
Set type: metabolite
Association: protein-metabolite associations by manual literature curation
Measurement: association by literature curation

Genes (34):
- PLB1 (phospholipase B1)
- APOE (apolipoprotein E)
- MGLL (monoglyceride lipase)
- MOGAT1 (monoacylglycerol O-acyltransferase 1)
- APOA5 (apolipoprotein A5)
- SLC27A1 (solute carrier family 27 member 1)
- PNLIP (pancreatic lipase)
- APOB (apolipoprotein B)
- APOA4 (apolipoprotein A4)
- LIPF (lipase F, gastric type)
- P4HB (prolyl 4-hydroxylase subunit beta)
- LIPA (lipase A, lysosomal acid type)
- CETP (cholesteryl ester transfer protein)
- PNLIPRP2 (pancreatic lipase related protein 2 (gene/pseudogene))
- CES1 (carboxylesterase 1)
- CPT1A (carnitine palmitoyltransferase 1A)
- PNLIPRP1 (pancreatic lipase related protein 1)
- DGAT2 (diacylglycerol O-acyltransferase 2)
- PNPLA3 (patatin like domain 3, 1-acylglycerol-3-phosphate O-acyltransferase)
- LIPC (lipase C, hepatic type)
- CPT2 (carnitine palmitoyltransferase 2)
- DGAT1 (diacylglycerol O-acyltransferase 1)
- APOC3 (apolipoprotein C3)
- CD36 (CD36 molecule (CD36 blood group))
- CPT1B (carnitine palmitoyltransferase 1B)
- CEL (carboxyl ester lipase)
- MOGAT2 (monoacylglycerol O-acyltransferase 2)
- LIPE (lipase E, hormone sensitive type)
- LIPG (lipase G, endothelial type)
- PNPLA4 (patatin like domain 4, phospholipase and triacylglycerol lipase)
- LPL (lipoprotein lipase)
- MTTP (microsomal triglyceride transfer protein)
- APOA1 (apolipoprotein A1)
- MOGAT3 (monoacylglycerol O-acyltransferase 3)
